# SCMH1 (Scm polycomb group protein homolog 1)

Organism: Homo sapiens
Source: ChEA3 tissue library, colon
Content: genes co-expressed with the factor in samples of this tissue

Co-expressed genes (300):
ABL1 CTSF RAMP1 PDZRN3 FHL1 RAB23 DES THRA SMTN ARHGEF25 C7 PSD SVIL ZBTB47 ADCY5 PPP1R12C LRIG1 PDZRN4 ZEB1 DMPK MYLK DIXDC1 PGM5 MAB21L2 TNS1
FYCO1 CACNA1C EBF4 ARHGAP6 GRIK5 HLF EPHA6 TGFB1I1 CACNA1H BOC KCNMA1 PPP3CB GRIK3 NPTX1 ITGA7 TBC1D1 ZCCHC24 ARHGAP10 CALD1 MYL6 CAMK2G PRUNE2 FLNC KANK2 CPXM2
SORBS1 SLC26A10P LRCH2 ATP1A2 SETBP1 CD81 FAT4 CSRP1 SPEG RBPMS MTFR1L SOBP AKT3 MYH11 PPP1R12B CHRDL1 AOC3 FBXO32 HSPB8 BEND5 TAGLN GALNT15 ADGRB3 ANTXR2 JAM3
RNF150 FXYD6 LMO3 RNF112 ZNF219 SLC5A7 ANK2 TACC1 ENOX1 RSPO2 DIP2C EVC2 TLN1 METTL24 RERE ARHGEF37 BNC2 DNAAF9 WWTR1 AC005588.2 CCDC136 KIAA0408 ATN1 CASQ1 ACTG2
DPYSL3 PLXNB3 DPP6 RAP1A CASQ2 STON1 CHD3 ACTA2 PKIG HTRA1 ATP2B4 CBX7 PDE1A TGFBR3 MSRB3 IRAG1 YBX3 MAP7D1 PALLD NIBAN1 SEMA4C DRP2 JCAD PKD2 PTH1R
FERMT2 FGFR1 MAPK4 FOXP2 TEAD3 DCLK2 NCOR2 MYOM1 IL11RA POPDC2 COX7A1 NT5DC3 CNN1 BCL2L2 PRDM6 CDH19 PBX3 TMTC1 MYL9 ZNF853 FBLN1 PARVA PPP1R14A SNX33 SLC8A1
LIMS2 LMOD1 PTGER3 ABCA8 PRPH SYNM CACNA2D1 DSTN PLPP7 TMEM35A ADAM33 DDR2 CAND2 CYP4B1 SCN7A ACACB GALNT17 MAMDC2 TACR2 OLFML2A RBFOX3 TLE5 PHF2 NPR1 PDLIM7
ASB5 CALCOCO1 EPHA7 SHISAL1 MYOCD KCNH2 ZNF358 MPDZ TNS2 AMOTL1 ARHGEF17 CCDC50 PCDHB15 AC004076.9 FGFR2 ADCYAP1R1 MEIS1 KCTD15 FEZ2 COL6A2 GUCY1B1 CCDC102A ADH1B CPQ CAP2
PTPN21 NAV2 GPRASP1 SYNPO2 GNAO1 LPP MGP FLNA AC002366.3 HMCN2 GSN KCNIP3 BAG2 ADD1 FILIP1 DZIP1 SEMA3C DCAF5 TCEA2 CAB39L CASC3 ITGA1 PTPRM FAM13C UBE4B
CIRBP KRABD3 DMD PHLDB1 PEG3 SFTPD KLHL5 LARGE1 PRELP VIT CRTAP DTX3 TLE1 CIDEA PTCHD1 IGF1R OLFM3 MICU3 SORCS1 RAB3IL1 ISLR HYI HFM1 VTI1B RCAN2
ITPR1 WLS RBFOX2 MESTP1 CCDC69 RP11-315D13.1 INMT-MINDY4 PTPRA PNLIPRP3 PARD3B ROR2 A2M KLF9 PARP6 GUCY1A1 ANGPTL5 ELOBP3 TMTC2 DIRC3 TSC2 CFL2 RP11-169K16.8 RP11-497J7.2 HDAC4 RP11-40G16.1
TPM2 CTD-2026G22.1 AOX1 PLCD4 NRG2 GKAP1 RYR2 QKI HIPK3 CYP4A44P KAT8 FNBP1 RASGEF1C LAMA2 THBS4 HAND2 DUSP3 PCDH7 RBPMS2 RPL36P19 CLIP4 MAP4 STARD9 PDE5A TNNT3
